rootletin
Homo sapiens, Harmonizome dataset GeneRIF Biological Term Annotations

Set type: biological term
Association: gene-biological term associations from literature-supported statements describing functions of genes
Measurement: association by literature curation

Genes (9):
CDK5RAP2 CEP250 CEP68 CROCC NEK2 OFD1 RUNX3 SAV1 STK3
